TTBK2 (tau tubulin kinase 2)
Homo sapiens, KEA3, STRING.bind library

Content: physical partners from STRING

Interacting proteins (125):
CETN3, MARK4, TUBA4A, CEP152, OFD1, TUBB4B, DYNC1I1, CETN2, CCP110, TUBA3C, PRKAR2B, ACTR1A, CEP162, PER3, NEDD1, TMEM216, CNTRL, CEP97, CRY1, DCTN3, TUBA3E, B9D1, PLK1, PPP2R1A, YWHAG,
CRK, CEP135, CSNK1E, CEP250, HSP90AA1, TCTN2, CC2D2A, TCTN3, NEK2, KIF24, RIOK1, CEP70, DYNC1H1, AKAP9, RAB3IP, MAPRE1, HAUS2, CEP43, CEP78, CEP57, YWHAE, HAUS1, CEP192, PLK4, NDE1,
HAUS7, FKBP15, CPAP, NINL, NPHP1, TCTN1, A1BG-AS1, MKS1, TUBA1C, PCNT, TSR1, CEP164, CSNK1D, PER1, TUBA1A, ALMS1, TIMELESS, TUBD1, TUBB2B, CKAP5, SCLT1, TUBB8, RPGRIP1L, ODF2, CEP89,
TUBB4A, HAUS4, TUBG1, ZWINT, DYNC1I2, C2CD3, CEP83, SDCCAG8, RIOK2, HAUS3, PNO1, ANKLE2, FBF1, HAUS6, PAFAH1B1, CEP72, TUBA1B, SFI1, CRY2, PCM1, CEP63, HAUS5, DYNLL1, CEP41, TUBA3D,
CEP290, CDK5RAP2, TMEM67, PRKACA, TUBB8B, CLASP1, RAB11A, B9D2, MAPRE3, BYSL, TUBB, DCTN2, SSNA1, TUBB2A, CEP76, RPS3, HAUS8, TUBG2, AHI1, LTV1, CDK1, CEP131, IQCB1, NPHP4, PER2
